Organism: Caenorhabditis elegans
Source: TargetScan Worm 6.2
Method: predicted from conserved seed matches in 3' UTRs; 8mer sites are usually the strongest, then 7mer-m8 and 7mer-A1

Predicted targets with a conserved site (7):
- gdh-1 (Glutamate dehydrogenase)
- gsa-1 (Guanine nucleotide-binding protein G(s) subunit alpha)
- lin-29 (C2H2-type domain-containing protein;Zinc finger transcription factor lin-29)
- man(9)-alpha-mannosidase
- nlp-3 (Neuropeptide-Like Protein)
- nlp-53 (Neuropeptide-Like Protein)
- rfs-1 (RAD51-like protein 1)

microRNA family (representative): cel-miR-1833
